# GO0032982 myosin filament

Organism: Homo sapiens
Source: miEAA, miRWalk GO mature

microRNAs (6):
- hsa-miR-124-3p
- hsa-miR-130b-5p
- hsa-miR-23a-3p
- hsa-miR-26b-5p
- hsa-miR-335-5p
- hsa-miR-92a-3p
